Gene set: BUB3
Species: Homo sapiens
Database: Enrichr library BioPlex 2017
Set type: proteins that physically interact with the named protein or belong to its complex
Resource: http://bioplex.hms.harvard.edu/

Genes (21):
- ACTA2 (actin alpha 2, smooth muscle)
- ACTBL2 (actin beta like 2)
- BTBD10 (BTB domain containing 10)
- BUB1 (BUB1 mitotic checkpoint serine/threonine kinase)
- BUB1B (BUB1 mitotic checkpoint serine/threonine kinase B)
- CCT2 (chaperonin containing TCP1 subunit 2)
- CCT3 (chaperonin containing TCP1 subunit 3)
- CCT4 (chaperonin containing TCP1 subunit 4)
- CCT5 (chaperonin containing TCP1 subunit 5)
- CCT6A (chaperonin containing TCP1 subunit 6A)
- CCT6B (chaperonin containing TCP1 subunit 6B)
- CCT7 (chaperonin containing TCP1 subunit 7)
- CCT8 (chaperonin containing TCP1 subunit 8)
- CDC20 (cell division cycle 20)
- CDC23 (cell division cycle 23)
- CDC27 (cell division cycle 27)
- KCTD20 (potassium channel tetramerization domain containing 20)
- KNL1 (kinetochore scaffold 1)
- TCP1 (t-complex 1)
- ZFC3H1 (zinc finger C3H1-type containing)
- ZNF207 (zinc finger protein 207)
